Relations of Homo sapiens MBNL2 in MSigDB transcription factor motif sets, through Pathway Commons

MBNL2 has its expression controlled by ALX1; ATF1; ATF2; ATF3; ATF4; CDX2; CEBPA; CEBPD; CREB1; DBP; FOXC1; FOXD1; FOXF2; FOXO3; FOXO4; GATA1; HLF; HNF1A; HOXA4; HSF1; HSF2; JUN; LEF1; MECOM; MEF2A.
MBNL2 has its expression controlled by MYOD1; MYOG; NF1; NFE2L1; NFIL3; NR1H4; NR3C1; PAX4; PITX2; POU1F1; POU3F2; REPIN1; SREBF1; SRY; TAL1; TCF3; TCF4; TEAD1; TFAP4; TP53; TRAF4; UBP1; ZBTB18.